# PTRF

Organism: Homo sapiens
Source: Harmonizome dataset Pathway Commons Protein-Protein Interactions
Set type: interacting protein
Association: protein-protein associations from low-throughput or high-throughput protein-protein interaction data
Measurement: association by data aggregation

polymerase I and transcript release factor. This gene encodes a protein that enables the dissociation of paused ternary polymerase I transcription complexes from the 3' end of pre-rRNA transcripts. This protein regulates rRNA transcription by promoting the dissociation of transcription complexes and the reinitiation of polymerase I on nascent rRNA transcripts. This protein also localizes to caveolae at the plasma membrane and is thought to play a critical role in the formation of caveolae and the stabilization of caveolins. This protein translocates from caveolae to the cytoplasm after insulin stimulation. Caveolae contain truncated forms of this protein and may be the site of phosphorylation-dependent proteolysis. This protein is also thought to modify lipid metabolism and insulin-regulated gene expression. Mutations in this gene result in a disorder characterized by generalized lipodystrophy and muscular dystrophy. [provided by RefSeq, Nov 2009] (NCBI Entrez Gene Database, 284119)

Genes (934):
H1-3, PCBP2, ARG1, SYK, RPL14, SDF2L1, COPB2, PES1, RPN1, POLR2I, MYL6, PNO1, API5, MRPL18, IGF2BP3, RPL37A, MICALL2, RPL18A, ALYREF, ULK3, FAM120A, CNBP, EXOSC4, LIMA1, TRMT112,
ZFR, KRT18, PTBP1, TNK1, PNPLA6, POLR1C, SF3A3, YBX3, XDH, CIRBP, HSPA9, H1-0, PRKAG1, SH3BP4, ILF2, DDX23, MYC, RPL36A, EWSR1, RBM15, SAFB2, TRIM72, AURKA, UTP23, LSM3,
MRE11, UTP14A, PRPF31, MRM1, BCAS2, GAPDH, ECSIT, UBC, MARS1, MSH6, GTF3C2, PTCD3, NOC2L, NOM1, EEF1E1, HSPD1, FHL2, SRSF7, DDX6, PUF60, BCAP31, ISG20L2, TRIM29, MRPS27, MRPL11,
EPB41L1, UTP3, TOX4, RPN2, H1-1, LARP4B, EEF2, HACD3, SEPTIN7, FBL, SERPINH1, PPP1R10, PYCR3, MCM3, HNRNPA3, KRT19, STRAP, LSM14A, PABPN1, LIN7C, RARS1, CDYL, DYNC1I2, COLGALT1, HNRNPF,
PRPF4, DNAJB11, FASTKD2, HNRNPDL, TKT, RPS12, TXN, ATP2A2, SPATA31E1, PRKAB1, TNK2, MTREX, FIP1L1, NPM1, GTF3C5, LYAR, TNPO1, KRT4, GNL3, STK3, EIF3L, DBR1, ACTC1, RPS9, HSP90B1,
RPL23, PABIR2, CELF1, RBM17, RPS27, CAV1, ECPAS, TRMT61A, ZCCHC3, USP7, MRPS12, ENO1, MRPL15, NAT10, MRPS11, SMARCC1, RPS10, RPL30, PUM3, HSP90AB1, SF3B4, NXF1, MGME1, DDX20, GAK,
HNRNPH3, SRSF11, HNRNPK, HPSE, SPTBN1, SRSF5, PDPK1, RPS16, SLC3A2, DDX28, MARCKS, RRP12, DSC1, ATAD3B, PSMB4, KRT80, CSTF2, INCENP, EIF3E, RUNX1, GOLGB1, MARK4, MYH9, C1QBP, PRPF3,
ANXA2, ARSB, GEMIN5, HARS2, SF3B2, HSPA1B, RPL31, SREK1, RANGAP1, CCT5, RPL6, KRT13, FXR1, RPS6KA4, SNRPD3, KRT77, HTATSF1, MPHOSPH10, EIF4G1, PRPF6, MAPK8, DDX3X, MRPS18C, AKAP1, TANK,
SHMT2, HP1BP3, DAZAP1, GTF3C4, CALM1, MCM5, RPS29, AP2B1, DHX9, CALR, XRCC6, CHMP2A, LRRC59, SYNCRIP, RPS15, RPS19, CSTF3, CCT4, HSPA4, MFGE8, GSN, CBFB, SGPL1, STK4, RUVBL1,
RCN1, RPL24, RPS20, XYLT1, SPR, TRIM28, CAD, POLR2C, STAU1, CAV2, RPS18, QARS, COPE, S100A10, SMTN, POLD1, ME2, CAMK1D, S100A9, YTHDF3, HNRNPU, PRPF19, AKAP8, MDN1, AP2M1,
DKC1, RBMS2, ESYT2, NUDT21, GVINP1, SNRNP200, IK, RUVBL2, RPL36, MAP1B, CAVIN2, GRSF1, RPS21, FLNB, CCAR1, HNRNPA2B1, KRT6A, PSMC1, MRPL40, PSMD12, RPS11, NELFE, EMG1, YBX1, HSPA8,
RPL7, SRSF1, IPO7, THRAP3, CRYBG1, PLOD3, SEPTIN2, PRKCA, PSMC2, CCT2, RBPJ, SNRPD2, RBM27, SRP14, RPL17, EIF3B, AGBL1, RPS6KA1, NIPSNAP1, ARFGEF2, SRSF2, TRMT6, EPRS1, S100A8, RPS8,
TMEM214, RBM26, DARS1, CCT3, TP53BP1, ZCCHC8, PRKCSH, MOGS, MAGT1, GYS1, POLR1A, NARS2, NAA38, RNF130, EXOSC5, MRPL53, NSUN2, PIM1, CALCOCO2, GTF3C1, RBM14, TUBA4A, AURKB, EEF1D, DDOST,
CHCHD1, MRPL48, NKX2-1, PRKAA1, RPL26L1, PKP3, NUMA1, KARS1, PTBP3, AIFM1, HSP90AA1, C19orf53, TBK1, ACACA, SSB, HDLBP, GCN1, RSL1D1, LGALS3BP, MRPL9, FAR1, NOP53, MTFMT, RPS26, TSLIG3B,
GTPBP10, LRPPRC, RBM19, XRCC5, AZI2, BUD31, IGF2BP2, USP39, CSPP1, POLR3C, TSR1, DDX46, CPSF2, RTCA, EEF1G, MSH2, RPL13A, NOLC1, RPS15A, PPIL4, ZNF787, ACOX1, MED1, RPS3, MRPS31,
PARP1, POLR2A, ERBIN, RPS14, NOC4L, MTHFD1, MATR3, SEC31B, CTNND1, NOA1, EIF3H, MARK3, PLK1, H1-10, DHX15, KRT8, EIF4H, MTDH, NUCLEOLIN, MRPS18B, IMPDH2, ILF3, ADIPOR1, LARP1, RPS6,
CDK3, PCBP1, COPB1, EIF3A, HNRNPAB, TMPO, MPG, AIMP2, RAB7A, FLG2, DYNC1H1, PDZD2, EIF2S3, KRT6B, LMO7, SOX15, RPL22, POLR2E, SMC4, IMP3, EIF3K, AMOTL2, ATP5PB, FLOT2, EZR,
NOP2, HADHA, CAMK2D, FAM162A, HDAC6, DDR1, RPS4X, SLC1A3, LAD1, PHB1, BMP2K, SF3B1, CLTC, ATP5PO, TTF1, LGALS1, YWHAE, CEP170, TFF1, LAMB2, MRPL41, SRP9, DYNLL1, SNRPC, SRSF4,
PTRH2, TMED9, RBMX, RBBP7, RPS17, SFPQ, TUBA1B, RPS6KA6, CAMKK2, TDRD5, NOP14, PSMD1, SF3B5, KNDC1, SNRPA1, GSK3A, CHD3, LARS1, POLDIP3, HSPA5, POP1, RPL15, RPL26, PSMA4, IFI16,
HNRNPA1, HNRNPR, YWHAG, LYZ, RBM42, ZC3H15, ASAH1, CAT, EIF3M, ZNF326, RPL21, SEPTIN9, TARDBP, HNRNPA0, PDLIM7, ROBO2, PKN2, NRXN3, PHF5A, CTCF, ANXA1, RPS7, MRPS26, FN1, RPS3A,
DDX21, DIS3, EIF2S2, IGF2BP1, SLC27A2, TSN, TARS2, PSMD11, ACTN4, ATP5F1B, DDX18, SRSF3, THBS1, MLEC, PRKCD, VCP, PSMA6, MARK2, EEF1B2, LSM7, NABP2, DYNC1LI2, KRT78, MRPS28, BMS1,
MLH3, RPL18, PSMB1, EGFR, DSP, CTPS1, KRT14, SPATS2L, SPEG, SSR1, TTN, ACTG1, TCF12, ZC3HAV1, RPS23, LSG1, HADHB, DNAJB12, EIF3I, PSMC6, GANAB, CAMK2G, USP10, TP53, RARS2,
DSG1, DHX16, RPS13, RPL13, GRWD1, LIPE, PRKAB2, SUMO1, CCT7, DDX17, MRPS2, RTCB, PUS1, RPS6KA3, PSPC1, ATAD3A, CSE1L, QPCTL, ATP5F1A, MRPL12, SND1, KHSRP, TJP1, RPS24, CAVIN3,
ATP5F1D, MICU1, ADNP, HEXIM1, RPLP1, KRT15, DARS2, DMD, MRPS9, AIMP1, RPS28, SNRPD1, SRPRB, IQGAP1, GNL2, AAK1, EFTUD2, SRSF6, SYMPK, RECQL, RPL32, HMGB2, CSNK2A1, DDB1, PSMC4,
PPIG, MRPS14, BCLAF1, RIMS2, CCT8, GPATCH4, POLR1G, ZC3H4, KIF25, RPL27, TUFM, ATXN2L, FOSL1, RPL10A, U2AF2, OPA1, JUP, SNU13, NOP56, PSMD13, IDS, ERC1, LMNA, MICU2, TUBB,
NELFB, CCDC86, RPL8, RPS5, RPL27A, NUSAP1, SNRPE, KRT9, RFC2, ZFP91, XRN2, IARS1, UPF1, RIF1, BUD23, MRPS15, TMEM109, PABPC4, CDCA8, MRPS16, TIAL1, PPL, EIF3F, RPL35A, HSD17B4,
HNRNPL, PTPN14, DDX47, RPS2, ZC3H11A, SF3A2, DYNC1LI1, DDX1, MRPS35, RRBP1, PSMA2, EXOSC6, TECR, PSMD4, ASPM, IL4R, LSM6, SIK3, FASN, TMED2, RAN, SNRNP70, ETV3, MZT2B, RRS1,
FLNA, CPT1A, PKN1, PPIA, YWHAZ, RPL12, IKBKE, SUB1, NOP16, EIF3G, TFB2M, LAMA5, HNRNPUL2, HNRNPD, YWHAQ, UFL1, EIF4B, KRT1, H4C6, SRPK1, RBBP4, RPL10, SLTM, PRKAA2, IKZF2,
YARS2, DAP3, NCAPD3, SPTAN1, EHHADH, CCDC88C, NDUFAF3, COPA, SLX9, ESF1, H1-5, MIPEP, MRPS7, HMGB1, ESYT1, U2SURP, TFAM, RFC4, KHDRBS1, CSTF1, ALB, PDIA4, ABCD3, PLCD3, MELK,
HNRNPH1, TRIM25, HRNR, CCT6A, EXOSC10, HNRNPC, CKAP5, RPS19BP1, H1-4, MAX, RPL11, DDRGK1, NLRX1, ERH, MRPS17, PLRG1, KRT17, POLRMT, NAP1L1, EP400, UBA52, PIGK, RPLP2, RCOR3, PSMC5,
RACK1, TF, AHNAK, CSDE1, PRDX1, PHLDB2, DDX56, FUBP3, TMED10, SIK2, PABPC1, TCP1, SLC25A3, DNAJC13, DDX54, PRKACA, RPS25, PRKAG2, SF3A1, RPLP0, RPL35, ELAVL1, DPY30, DLST, RANBP2,
MYBBP1A, RPL38, FOXP1, EIF2S1, YBEY, KRT10, TUT4, FBXO22, DRG1, FER, STK10, BIRC5, NOC3L, AFAP1, CHLSN, IQCE, NUFIP2, RPP38, FMR1, P3H1, RPSA, KPNA2, ATP5F1C, HNRNPM, EIF3C,
SURF4, ZNF148, PSMD2, MAPK14, CPSF7, NUP93, DNAJC9, CDC42, BYSL, LARP4, TUBA1C, LSM2, KPNB1, TNIK, GEMIN4, SF3B3, DCD, NOP9, CHCHD3, SERBP1, SDAD1, SRPRA, G3BP1, CPSF6, KCTD12,
RBM3, RPL7A, RPL4, PRKDC, SLIRP, GSK3B, ACLY, ASPH, FUS, TPR, ANP32A, PRMT1, FLII, KRT7, LDHB, RBM39, TGM3, RIN3, CHERP, MVP, MRPS23, PLEC, EIF3D, ALDH3A2, RTRAF,
MRPS34, CAPRIN1, TUBB4B, LDHA, DDX27, CYC1, SSBP1, DDX5, H1-2, MAP3K11, MAP4, NDUFS2, SYNE1, CNP, PSMC3, CNMD, SART1, MCM4, CHTF18, KRT5, RPS27L, COL17A1, RPL5, POLD3, NQO2,
G3BP2, AUH, PPP1CA, RAB11FIP5, FUBP1, DHCR24, SSR4, HSPH1, NUAK1, DOCK7, BAG3, PKM, POLR2H, SQSTM1, KTN1, NONO, TFG, CDK2AP1, PSMA7, ACOT9, POLR2B, TBKBP1, PTK2B, MRPL16, RPL3,
TRIM21, GPRC5A, LIG3, TAF15, AP2A1, KRT16, NARS1, RPL19, POLR2D, SNRPB2, CPSF1, PSMD3, XPO1, HSPB1, FGFBP1, ATP5PD, ERRFI1, CKAP4, PRRC2C, SDK1, U2AF1, KRT2, DDX50, EPPK1, ATP5MF,
GTF2I, SCO2, PRPF8, DLAT, NAV2, CDC5L, TOP1, SUPT5H, RPL23A

Link: http://www.ncbi.nlm.nih.gov/gene/284119
